# neuropeptide receptor activity

Organism: Xenopus tropicalis
Source: Gene Ontology annotations
Aspect: molecular function
Evidence codes: IBA biological aspect of ancestor; IEA electronic annotation

Combining with a neuropeptide to initiate a change in cell activity.

Genes annotated directly (3):
- npsr1 (neuropeptide S receptor 1): enables, IEA; IBA
- nmur2 (neuromedin U receptor 2): enables, IEA; IBA
- nmur1 (neuromedin U receptor 1): enables, IEA; IBA

Genes annotated directly: enables, IEA (8):
gpr139, LOC100488660, LOC100491715, LOC100491885, npbwr1, npbwr2, npffr1, npffr2

Genes annotated directly: enables, IBA (16):
brs3 kissr2 XB994602 gpr83 prokr1 npy2rl prokr1l npy1r cckar cckbr gpr83.2 kiss1r LOC100489992 XB982628 grpr prlhr

Further genes annotated to more specific terms (22):
- tacr1 (tachykinin receptor 1)
- mc2r (melanocortin 2 receptor)
- tacr3 (tachykinin receptor 3)
- XB996286 (provisional ortholog of neuropeptide Y receptor Y4)
- LOC100498032 (somatostatin receptor type 2)
- npy2r (neuropeptide Y receptor Y2)
- gpr143 (G protein-coupled receptor 143)
- qrfprl2 (pyroglutamylated RFamide peptide receptor-like 2)
- ntsr1 (neurotensin receptor 1 (high affinity))
- ntsr2 (neurotensin receptor 2)
- LOC100144286
- gpr143l (G protein-coupled receptor 143 like)
- npy5r (neuropeptide Y receptor Y5)
- sstr2 (somatostatin receptor 2)
- npy4r (neuropeptide Y receptor Y4)
- sstr1 (somatostatin receptor 1)
- sstr3 (somatostatin receptor 3)
- oprm1 (opioid receptor, mu 1)
- sstr5 (somatostatin receptor 5)
- sstr4 (somatostatin receptor 4)
- galr1 (galanin receptor 1)
- qrfpr (pyroglutamylated RFamide peptide receptor)

Identifier: GO:0008188
Parent terms: is a G protein-coupled peptide receptor activity
Child terms with annotated genes: neuromedin U receptor activity (2); galanin receptor activity (1); corticotropin receptor activity (1); beta-endorphin receptor activity (1); neuropeptide Y receptor activity (15); somatostatin receptor activity (6); tachykinin receptor activity (2); G protein-coupled neurotensin receptor activity (2); L-DOPA receptor activity (3)
